# 5-aminolevulinate synthase activity (GO:0003870)

Organism: Homo sapiens
Source: miEAA, GO Annotations indirect mature

microRNAs (2):
- hsa-miR-423-3p
- hsa-miR-484
